# Dilated Bile Duct MP:0003253

Organism: Mus musculus
Source: Enrichr library MGI Mammalian Phenotype Level 4 2024
Set type: genes associated with a phenotype
Resource: http://www.informatics.jax.org/

Genes (15):
Abcb4 Akt1 Anks6 Bicc1 Coro1c Cyp11a1 Cys1 Map3k14 Pkhd1 Pkd1 Pkd2 Pth1r Sh3pxd2a Syt1 Traf6
